Organism: Homo sapiens
Source: Harmonizome dataset Pathway Commons Protein-Protein Interactions
Set type: interacting protein
Association: protein-protein associations from low-throughput or high-throughput protein-protein interaction data
Measurement: association by data aggregation

Genes (127):
ABCF3, ACIN1, AFF4, AHCTF1, AIFM1, ANAPC1, ANAPC2, ANAPC5, APP, BAG2, CCAR1, CCNC, CCT3, CDC23, CDK19, CDK8, CHD9, CMSS1, DDB1, DDX20, DDX21, DDX31, DDX39B, DDX3X, DDX50,
DDX52, DICER1, DIMT1, DNAJA1, DNM2, EEF1A1, EIF4A1, ELL2, EPS8, EXOC4, FBL, GCN1, HAUS7, HCFC1, HDAC6, HNRNPM, HSPA1L, HSPA9, HSPD1, HTT, IPO4, KPNA2, LMNA, LUC7L3, MED1,
MED10, MED11, MED12, MED13, MED13L, MED14, MED15, MED16, MED17, MED18, MED19, MED20, MED21, MED22, MED23, MED24, MED25, MED26, MED27, MED28, MED29, MED30, MED31, MED4, MED6,
MED7, MED8, MED9, MYBBP1A, NOC4L, NOL8, NOLC1, NONO, NOP56, NOP58, NPM1, NUMA1, PNN, POLR2A, POLR2B, POLR2C, POLR2D, POLR2E, POLR2F, POLR2G, POLR2H, POLR2I, POLR2J, POLR2L, PPIG,
PRMT6, PRP4K, PRPF19, PTBP1, RANGAP1, RBM39, RNPS1, RPAP2, RSL1D1, RUVBL1, SMC4, SMN2, SNRPD1, SRSF3, TARDBP, TCOF1, TMLHE, TMPO, TRMT112, TTN, U2SURP, UBB, UBR5, UBTF, ZBTB9,
ZCCHC10, ZNF281

Set: DNALI1
dynein, axonemal, light intermediate chain 1. This gene is the human homolog of the Chlamydomonas inner dynein arm gene, p28. The precise function of this gene is not known, however, it is a potential candidate for immotile cilia syndrome (ICS). Ultrastructural defects of the inner dynein arms are seen in patients with ICS. Immotile mutant strains of Chlamydomonas, a biflagellated algae, exhibit similar defects. [provided by RefSeq, Jul 2008] (NCBI Entrez Gene Database, 7802)
Link: http://www.ncbi.nlm.nih.gov/gene/7802
